# MECP2 (methyl-CpG binding protein 2)

Organism: Homo sapiens
Source: ChEA3 tissue library, brain
Content: genes co-expressed with the factor in samples of this tissue

Co-expressed genes (300):
FAM131B MAPK8IP3 MTCL2 TMEM151B NISCH SPTBN2 ATP1A3 CLSTN3 KIF1A ATN1 TTBK1 MCF2L DAB2IP NRXN2 GDI1 GNAO1 BSN MINK1 GABBR1 DLG4 ADGRL1 STXBP1 GRAMD1B CLSTN1 KIAA0513
SNAP91 CLIP2 HECTD4 SPOCK2 MLLT6 NMNAT2 MADD ENO2 STX1B SLC12A5 SPTB NDRG4 KLC2 PDZD4 PKD1 RUSC2 IQSEC3 TMEM63C APBA2 SBF1 IQSEC1 CNTNAP1 TNXB PPP2R5B MAPT
BRSK1 SLC8A2 ATP2A2 GAS7 PPFIA4 SPTAN1 MPRIP CPLX2 SCAMP5 TOM1L2 SEPTIN3 RP5-1187M17.10 CIC SYNGR1 SRCIN1 GRK2 PI4KA JPH4 SV2A APBB1 CTIF KNDC1 DNM1 MEF2D DNAJC5
NPTX1 MAP4 KCNC3 CHGB CEP170B PRRT2 ATP1A1 MTSS2 FBXO41 NYAP1 SCRT1 SHANK1 ATP2B2 THRA LMTK3 MAST1 TPPP ACAP3 CALN1 EPB41L1 EEF1A2 SH3GL2 ABCA3 ABLIM3 MAPK8IP2
KIF3C DOC2B PIP5K1C IQSEC2 CBX7 DCTN1 NFIX CAMKK2 SPOCK1 L1CAM TNPO2 RAP1GAP2 ARHGAP23 PPFIA3 GRIN2C NCS1 PSD2 KLF9 APBA1 MAPK8IP1 RASGRF1 ABLIM1 ANAPC2 AGAP1 ABCA2
KCTD2 DNAJB2 ADAM11 KCNJ9 MGAT3 PIP4K2B DIRAS2 SLC6A17 PHYHIP HTR5A SREBF2 TUBB4A MEGF8 TMCC2 HID1 PPP2R2C PRRC2A SLC6A1 NFASC KCNC1 ANKH GNB1 KCNQ2 CPE ATP6V0A1
KIFC2 RIMS3 ZC3H7B ATP6V1G2 NDFIP1 PITPNM3 MAN2A2 SLC22A17 GOLGA7B ATP9A FAIM2 FAM168A SKI OGDHL PLCXD3 PTK2B ATP2B3 TSPYL4 NPIPA1 PPP1R9B TLE5 CADM3 SCRN1 PACSIN1 ADD1
JADE2 CAMTA2 PKD1P1 GRM4 TRIM3 ADCY1 DUSP8 GRIK5 JPH3 KLC1 NXPH3 AGAP2 CAMK2B DMTN NCDN COBL CRTC1 PLEKHG5 MAPKBP1 MAP3K10 ZBTB4 NCAM1 CLIP3 DIRAS1 MAPRE3
TIAM1 RAB6B AJM1 APLP1 PPP1R16B KIF5A DNM3 NIPAL3 KCND2 AC255361.1 CRY2 RAB11FIP4 TAOK2 RTN1 LYNX1 CDH22 APP SYT11 CELSR2 SAMD14 HR DKK3 GRIN1 LRP1 KBTBD11
HDAC5 SYP TLE2 CD99L2 ADAM22 RTN3 DNAJC6 HPCAL4 PLCH2 CYFIP2 IDS ABTB1 LENG8 PPM1H AC138969.4 GGT7 NLGN2 SEPTIN5 CKMT1B NUMA1 C14orf132 RAP1GAP WSCD2 B3GAT1 HCN2
YWHAG PRKCZ SYT13 WNK2 SIRPA CALCOCO1 SCN2B SYT7 KIF1B APC2 UNC5A UNC13A SNPH CACNA1I KIF5C SYNGAP1 CLCN4 TEF TSPOAP1 GRM1 GABRD FKBP8 TBC1D9B KCNK1 PCDH1
MICAL3 PPIP5K1 IGSF8 CDK5R1 NEURL1 SLC6A7 ITPR1 KCNK9 CHN2 ARHGEF25 MTURN SLC23A2 EVI5L GPR162 CADM4 OPCML ASTN1 PLEKHM2 KMT2D ZFYVE28 SEMA3G ALDOC FAT2 GABRA6 PRNP
